Organism: Macaca mulatta
Source: Gene Ontology annotations
Aspect: molecular function
Evidence codes: IBA biological aspect of ancestor; IEA electronic annotation

Genes annotated directly (5):
- TXNL1 (thioredoxin like 1): enables, IBA
- TXNDC2 (thioredoxin domain containing 2): enables, IBA
- DNAJC10 (DnaJ heat shock protein family (Hsp40) member C10): enables, IEA; IBA
- ERO1A (endoplasmic reticulum oxidoreductase 1 alpha): enables, IEA; IBA
- TXN (thioredoxin): enables, IEA; IBA

Genes annotated directly: enables, IEA (12):
CCS CHCHD4 EEF1E1 GFER P4HB PDIA2 PDIA3 PDIA4 PDIA5 TMX1 TMX3 TXN2

Genes annotated directly: enables, IBA; IEA (8):
A0A1D5RDJ5 COA6 COA7 ERO1B F7FDU7 F7H9E3 GLRX2 PDIA6

Further genes annotated to more specific terms (12):
- TXNRD1
- F7FG46
- TXNDC12 (thioredoxin domain containing 12)
- QSOX2 (quiescin sulfhydryl oxidase 2)
- NXN (nucleoredoxin)
- TXNDC17 (thioredoxin domain containing 17)
- SELENOT (selenoprotein T)
- PGK1 (phosphoglycerate kinase 1)
- TXNRD3
- QSOX1 (quiescin sulfhydryl oxidase 1)
- CLIC3 (chloride intracellular channel 3)
- TXNRD2

GO term: protein-disulfide reductase activity
Catalysis of the reaction: a protein with reduced sulfide groups = a protein with oxidized disulfide bonds.
Identifier: GO:0015035
Synonyms: peptide disulfide oxidoreductase activity; peptide disulphide oxidoreductase activity; protein disulfide oxidoreductase activity; protein disulfide-oxidoreductase activity; protein disulphide oxidoreductase activity
Parent terms: is a disulfide oxidoreductase activity; is a catalytic activity, acting on a protein
Child terms with annotated genes: flavin-dependent sulfhydryl oxidase activity (3); protein-disulfide reductase (glutathione) activity (4); protein-disulfide reductase [NAD(P)H] activity (7)
